negative regulation of TORC1 signaling
Homo sapiens, Harmonizome dataset GO Biological Process Annotations 2023

Link: http://amigo.geneontology.org/amigo/term/GO_1904262
Set type: biological process
Association: gene-biological process associations from curated gene annotations
Measurement: association by literature curation

Genes (26):
ATM, CASTOR1, CASTOR2, CASTOR3P, DEPDC5, DEPTOR, ITFG2, KICS2, KPTN, MIOS, NPC1, NPRL2, NPRL3, RNF152, RNF167, SAMTOR, SEC13, SEH1L, SESN1, SESN2, SESN3, SPAAR, STK11, SZT2, WDR24,
WDR59
